positive regulation of lipid biosynthetic process
Bos taurus, Gene Ontology annotations

Any process that activates or increases the frequency, rate or extent of the chemical reactions and pathways resulting in the formation of lipids.

Identifier: GO:0046889
Synonyms: positive regulation of lipid anabolism; positive regulation of lipid biosynthesis; positive regulation of lipid formation; positive regulation of lipid synthesis; positive regulation of lipogenesis; up regulation of lipid biosynthetic process
Parent terms: is a positive regulation of biosynthetic process; is a positive regulation of lipid metabolic process; is a regulation of lipid biosynthetic process
Regulates: positively regulates lipid biosynthetic process
Child terms with annotated genes: positive regulation of triglyceride biosynthetic process (12); positive regulation of steroid biosynthetic process (17); positive regulation of fatty acid biosynthetic process (16); positive regulation of phospholipid biosynthetic process (8); positive regulation of sphingolipid biosynthetic process (5); positive regulation of diacylglycerol biosynthetic process (1)
Aspect: biological process
Evidence codes: IEA electronic annotation; ISS sequence or structural similarity

Genes annotated directly (5):
- CREBL2 (cAMP responsive element binding protein like 2): involved in, ISS
- SIRT4 (sirtuin 4): involved in, ISS
- FAM120A (family with sequence similarity 120 member A): involved in, IEA; ISS
- AKT1 (AKT serine/threonine kinase 1): involved in, IEA; ISS
- CREB1 (cAMP responsive element binding protein 1): involved in, ISS

Genes annotated directly: involved in, IEA (6):
NR1H3, MTOR, ABHD6, APOE, PCK1, MLXIPL

Further genes annotated to more specific terms (52):
CD74 LDLR SLC27A1 FSHB NR1D1 GNAI1 SLC45A3 PRL PLCH2 PLIN5 KAT2B SIRT3 HTR2A DGKH HTR2B CNEP1R1 FGF1 LEP CSN1S1 NR1H4 APOC2 CGA PTGS2 SPHK2 SREBF2
GH1 KAT5 CHP1 IFNG ENPP7 GPLD1 PRKACA PLA2G3 SREBF1 LOC100126230 PLA2G6 IL1B SIRT2 MIR29B-2 CTDNEP1 PAQR3 APOA4 PRKCD ACSL3 SCARB1 LPGAT1 ABCD2 MBTPS2 BMP6 SCAP
APOA5 WNT4
